acute intermittent porphyria pathway
Rattus norvegicus, Rat Genome Database Pathway Ontology annotations

A rather common autosomal dominant porphyria resulting from defects in hydroxymethybilane synthase in the heme biosynthetic pathway.

Identifier: PW:0002017
Synonyms: acute intermittent porphyria disease pathway
Parent terms: is a hepatic porphyria pathway
Evidence codes: ISO sequence orthology

Genes annotated directly: ISO from SMPDB (14):
Alad Alas1 Blvra Cox10 Cox15 Cpox Fech Ftmt Gusb Hmbs Hmox1 Ppox Urod Uros
